Organism: Homo sapiens
Source: TransmiR v3, ChIP-seq

Level 1: binding at a predicted promoter (181):
hsa-mir-564, hsa-mir-10399, hsa-mir-6077, hsa-mir-6794, hsa-mir-107, hsa-mir-3150b, hsa-mir-16-1, hsa-mir-3180-4, hsa-mir-1184-1, hsa-mir-146b, hsa-mir-7705, hsa-mir-548f-3, hsa-mir-1843, hsa-mir-4522, hsa-mir-612, hsa-mir-10392, hsa-mir-197, hsa-mir-3936, hsa-mir-15a, hsa-mir-6508, hsa-mir-4308, hsa-mir-26a-1, hsa-mir-3928, hsa-mir-6744, hsa-mir-4508,
hsa-mir-7-2, hsa-mir-5093, hsa-mir-4999, hsa-mir-9903, hsa-mir-6784, hsa-mir-548v, hsa-mir-1301, hsa-mir-4530, hsa-mir-4734, hsa-mir-4466, hsa-mir-9899, hsa-mir-3124, hsa-mir-23a, hsa-mir-4678, hsa-mir-6775, hsa-mir-5584, hsa-mir-335, hsa-mir-4692, hsa-mir-548n, hsa-mir-4785, hsa-mir-185, hsa-mir-6787, hsa-mir-606, hsa-mir-1179, hsa-mir-6770-2,
hsa-mir-4726, hsa-mir-604, hsa-mir-12136, hsa-mir-12122, hsa-mir-12128, hsa-mir-3143, hsa-mir-8076, hsa-mir-4667, hsa-mir-3145, hsa-mir-6788, hsa-mir-6129, hsa-mir-146a, hsa-mir-27b, hsa-mir-4761, hsa-mir-639, hsa-mir-26a-2, hsa-mir-1271, hsa-mir-12127, hsa-mir-12124, hsa-mir-5696, hsa-mir-4521, hsa-mir-10523, hsa-mir-23b, hsa-mir-616, hsa-mir-3142,
hsa-mir-3680-2, hsa-mir-1302-10, hsa-mir-449a, hsa-mir-6505, hsa-mir-4681, hsa-mir-5787, hsa-mir-651, hsa-mir-449c, hsa-mir-4796, hsa-mir-1538, hsa-mir-3134, hsa-mir-4716, hsa-mir-4795, hsa-mir-1252, hsa-mir-12121, hsa-mir-6737, hsa-mir-5188, hsa-mir-196a-1, hsa-mir-885, hsa-mir-219a-1, hsa-mir-3913-1, hsa-mir-4638, hsa-mir-5703, hsa-mir-6753, hsa-mir-10398,
hsa-mir-938, hsa-mir-26b, hsa-mir-4757, hsa-mir-6810, hsa-mir-1225, hsa-mir-4486, hsa-mir-4488, hsa-mir-12119, hsa-mir-3178, hsa-mir-563, hsa-mir-449b, hsa-mir-4793, hsa-mir-5194, hsa-mir-1296, hsa-mir-3180-3, hsa-mir-3155a, hsa-mir-3691, hsa-mir-4660, hsa-mir-6511a-2, hsa-mir-3692, hsa-mir-6773, hsa-mir-1234, hsa-mir-670, hsa-mir-3609, hsa-mir-4712,
hsa-mir-5004, hsa-mir-568, hsa-mir-4437, hsa-mir-6081, hsa-mir-10394, hsa-mir-129-2, hsa-mir-27a, hsa-mir-10395, hsa-mir-6842, hsa-mir-3180-5, hsa-mir-7-3, hsa-mir-10393, hsa-mir-4514, hsa-mir-6513, hsa-mir-8075, hsa-mir-24-1, hsa-mir-3184, hsa-mir-4746, hsa-mir-6859-2, hsa-mir-10397, hsa-mir-6717, hsa-mir-6080, hsa-mir-617, hsa-mir-4485, hsa-mir-6721,
hsa-mir-8072, hsa-mir-6871, hsa-mir-6883, hsa-mir-3180-2, hsa-mir-3613, hsa-mir-9986, hsa-mir-4728, hsa-mir-3159, hsa-mir-4520-2, hsa-mir-1302-3, hsa-mir-24-2, hsa-mir-6754, hsa-mir-7152, hsa-mir-4754, hsa-mir-3913-2, hsa-mir-12130, hsa-mir-3180-1, hsa-mir-6529, hsa-mir-9718, hsa-mir-3139, hsa-mir-455, hsa-mir-6796, hsa-mir-661, hsa-mir-6073, hsa-mir-3678,
hsa-mir-4797, hsa-mir-339, hsa-mir-618, hsa-mir-4737, hsa-mir-3661, hsa-mir-3199-1

Level 2: binding at a promoter supported by high-throughput data (486):
hsa-let-7a-1 hsa-let-7d hsa-let-7f-1 hsa-let-7f-2 hsa-let-7g hsa-let-7i hsa-mir-101-2 hsa-mir-103a-1 hsa-mir-103a-2 hsa-mir-106b hsa-mir-1178 hsa-mir-1180 hsa-mir-1181 hsa-mir-1183 hsa-mir-1226 hsa-mir-1227 hsa-mir-1233-1 hsa-mir-1233-2 hsa-mir-1236 hsa-mir-1244-1 hsa-mir-1248 hsa-mir-1253 hsa-mir-1254-1 hsa-mir-1255a hsa-mir-1255b-2
hsa-mir-1266 hsa-mir-1273d hsa-mir-1276 hsa-mir-1277 hsa-mir-1278 hsa-mir-128-1 hsa-mir-1281 hsa-mir-1285-1 hsa-mir-1288 hsa-mir-1289-1 hsa-mir-1290 hsa-mir-1291 hsa-mir-1292 hsa-mir-1302-4 hsa-mir-1303 hsa-mir-1304 hsa-mir-1306 hsa-mir-1307 hsa-mir-130a hsa-mir-130b hsa-mir-1322 hsa-mir-1343 hsa-mir-148a hsa-mir-148b hsa-mir-151a
hsa-mir-1539 hsa-mir-15b hsa-mir-16-2 hsa-mir-17 hsa-mir-1825 hsa-mir-186 hsa-mir-18a hsa-mir-1908 hsa-mir-191 hsa-mir-1914 hsa-mir-192 hsa-mir-194-2 hsa-mir-19a hsa-mir-19b-1 hsa-mir-20a hsa-mir-21 hsa-mir-2110 hsa-mir-2116 hsa-mir-22 hsa-mir-221 hsa-mir-222 hsa-mir-2277 hsa-mir-2278 hsa-mir-2467 hsa-mir-25
hsa-mir-2909 hsa-mir-301a hsa-mir-301b hsa-mir-3064 hsa-mir-30b hsa-mir-30c-1 hsa-mir-30d hsa-mir-30e hsa-mir-3115 hsa-mir-3121 hsa-mir-3122 hsa-mir-3128 hsa-mir-3130-2 hsa-mir-3132 hsa-mir-3133 hsa-mir-3136 hsa-mir-3137 hsa-mir-3138 hsa-mir-3140 hsa-mir-3144 hsa-mir-3146 hsa-mir-3150a hsa-mir-3153 hsa-mir-3157 hsa-mir-3158-1
hsa-mir-3162 hsa-mir-3163 hsa-mir-3165 hsa-mir-3173 hsa-mir-3176 hsa-mir-3177 hsa-mir-3179-1 hsa-mir-3179-4 hsa-mir-3181 hsa-mir-3192 hsa-mir-3193 hsa-mir-3198-2 hsa-mir-3199-2 hsa-mir-32 hsa-mir-3202-1 hsa-mir-320a hsa-mir-320b-2 hsa-mir-324 hsa-mir-33a hsa-mir-340 hsa-mir-3607 hsa-mir-361 hsa-mir-3610 hsa-mir-3611 hsa-mir-3614
hsa-mir-3615 hsa-mir-3618 hsa-mir-3651 hsa-mir-3652 hsa-mir-3653 hsa-mir-3654 hsa-mir-3655 hsa-mir-3656 hsa-mir-3657 hsa-mir-3662 hsa-mir-3677 hsa-mir-3679 hsa-mir-3680-1 hsa-mir-375 hsa-mir-378d-2 hsa-mir-3909 hsa-mir-3912 hsa-mir-3916 hsa-mir-3917 hsa-mir-3939 hsa-mir-3940 hsa-mir-3941 hsa-mir-3942 hsa-mir-3944 hsa-mir-423
hsa-mir-425 hsa-mir-4258 hsa-mir-4263 hsa-mir-4295 hsa-mir-4312 hsa-mir-4315-1 hsa-mir-4315-2 hsa-mir-4326 hsa-mir-4422 hsa-mir-4434 hsa-mir-4435-1 hsa-mir-4438 hsa-mir-4440 hsa-mir-4441 hsa-mir-4444-1 hsa-mir-4448 hsa-mir-4449 hsa-mir-4453 hsa-mir-4458 hsa-mir-4459 hsa-mir-4467 hsa-mir-4470 hsa-mir-4473 hsa-mir-4474 hsa-mir-4479
hsa-mir-4489 hsa-mir-4499 hsa-mir-4503 hsa-mir-4504 hsa-mir-4511 hsa-mir-4512 hsa-mir-4515 hsa-mir-4517 hsa-mir-4519 hsa-mir-4523 hsa-mir-4534 hsa-mir-454 hsa-mir-4633 hsa-mir-4639 hsa-mir-4642 hsa-mir-4644 hsa-mir-4646 hsa-mir-4647 hsa-mir-4648 hsa-mir-4653 hsa-mir-4655 hsa-mir-4657 hsa-mir-4658 hsa-mir-4659a hsa-mir-4663
hsa-mir-4672 hsa-mir-4676 hsa-mir-4677 hsa-mir-4680 hsa-mir-4687 hsa-mir-4690 hsa-mir-4691 hsa-mir-4695 hsa-mir-4706 hsa-mir-4707 hsa-mir-4709 hsa-mir-4720 hsa-mir-4721 hsa-mir-4723 hsa-mir-4727 hsa-mir-4730 hsa-mir-4738 hsa-mir-4741 hsa-mir-4742 hsa-mir-4744 hsa-mir-4745 hsa-mir-4747 hsa-mir-4748 hsa-mir-4749 hsa-mir-4750
hsa-mir-4751 hsa-mir-4753 hsa-mir-4755 hsa-mir-4765 hsa-mir-4766 hsa-mir-4771-2 hsa-mir-4774 hsa-mir-4775 hsa-mir-4777 hsa-mir-4779 hsa-mir-4781 hsa-mir-4782 hsa-mir-4784 hsa-mir-4786 hsa-mir-4800 hsa-mir-4804 hsa-mir-484 hsa-mir-491 hsa-mir-499a hsa-mir-5000 hsa-mir-5001 hsa-mir-5003 hsa-mir-5006 hsa-mir-5009 hsa-mir-5047
hsa-mir-5088 hsa-mir-5089 hsa-mir-5090 hsa-mir-5091 hsa-mir-5094 hsa-mir-544b hsa-mir-548a-3 hsa-mir-548aa-2 hsa-mir-548al hsa-mir-548am hsa-mir-548an hsa-mir-548ar hsa-mir-548aw hsa-mir-548bb hsa-mir-548d-1 hsa-mir-548e hsa-mir-548k hsa-mir-548l hsa-mir-548o-2 hsa-mir-548u hsa-mir-550a-1 hsa-mir-550a-2 hsa-mir-553 hsa-mir-554 hsa-mir-555
hsa-mir-558 hsa-mir-5582 hsa-mir-5583-2 hsa-mir-5585 hsa-mir-5587 hsa-mir-5588 hsa-mir-562 hsa-mir-567 hsa-mir-5687 hsa-mir-5688 hsa-mir-5690 hsa-mir-5697 hsa-mir-5706 hsa-mir-578 hsa-mir-579 hsa-mir-580 hsa-mir-581 hsa-mir-586 hsa-mir-588 hsa-mir-589 hsa-mir-591 hsa-mir-593 hsa-mir-597 hsa-mir-6070 hsa-mir-6079
hsa-mir-609 hsa-mir-611 hsa-mir-6125 hsa-mir-613 hsa-mir-6133 hsa-mir-623 hsa-mir-624 hsa-mir-625 hsa-mir-626 hsa-mir-628 hsa-mir-630 hsa-mir-632 hsa-mir-635 hsa-mir-636 hsa-mir-637 hsa-mir-638 hsa-mir-640 hsa-mir-641 hsa-mir-643 hsa-mir-644a hsa-mir-647 hsa-mir-648 hsa-mir-6501 hsa-mir-6506 hsa-mir-6509
hsa-mir-6511a-1 hsa-mir-6511b-1 hsa-mir-6511b-2 hsa-mir-6512 hsa-mir-6514 hsa-mir-6515 hsa-mir-6516 hsa-mir-658 hsa-mir-659 hsa-mir-664a hsa-mir-664b hsa-mir-671 hsa-mir-6726 hsa-mir-6727 hsa-mir-6728 hsa-mir-6729 hsa-mir-6733 hsa-mir-6734 hsa-mir-6735 hsa-mir-6739 hsa-mir-6741 hsa-mir-6742 hsa-mir-6743 hsa-mir-6746 hsa-mir-6747
hsa-mir-6748 hsa-mir-6749 hsa-mir-6750 hsa-mir-6751 hsa-mir-6752 hsa-mir-6755 hsa-mir-6758 hsa-mir-6759 hsa-mir-6761 hsa-mir-6762 hsa-mir-6766 hsa-mir-6767 hsa-mir-6768 hsa-mir-6769a hsa-mir-6770-1 hsa-mir-6770-3 hsa-mir-6776 hsa-mir-6778 hsa-mir-6780a hsa-mir-6780b hsa-mir-6781 hsa-mir-6783 hsa-mir-6785 hsa-mir-6786 hsa-mir-6789
hsa-mir-6790 hsa-mir-6791 hsa-mir-6793 hsa-mir-6797 hsa-mir-6798 hsa-mir-6799 hsa-mir-6800 hsa-mir-6801 hsa-mir-6802 hsa-mir-6803 hsa-mir-6804 hsa-mir-6805 hsa-mir-6806 hsa-mir-6807 hsa-mir-6809 hsa-mir-6812 hsa-mir-6816 hsa-mir-6817 hsa-mir-6819 hsa-mir-6820 hsa-mir-6821 hsa-mir-6822 hsa-mir-6823 hsa-mir-6824 hsa-mir-6825
hsa-mir-6826 hsa-mir-6827 hsa-mir-6828 hsa-mir-6832 hsa-mir-6833 hsa-mir-6834 hsa-mir-6835 hsa-mir-6837 hsa-mir-6838 hsa-mir-6839 hsa-mir-6840 hsa-mir-6843 hsa-mir-6844 hsa-mir-6847 hsa-mir-6848 hsa-mir-6849 hsa-mir-6850 hsa-mir-6851 hsa-mir-6852 hsa-mir-6853 hsa-mir-6854 hsa-mir-6855 hsa-mir-6856 hsa-mir-6857 hsa-mir-6859-3
hsa-mir-6861 hsa-mir-6862-1 hsa-mir-6862-2 hsa-mir-6864 hsa-mir-6865 hsa-mir-6866 hsa-mir-6868 hsa-mir-6869 hsa-mir-6873 hsa-mir-6874 hsa-mir-6877 hsa-mir-6878 hsa-mir-6879 hsa-mir-6884 hsa-mir-6885 hsa-mir-6886 hsa-mir-6888 hsa-mir-6889 hsa-mir-6890 hsa-mir-6893 hsa-mir-6894 hsa-mir-6895 hsa-mir-7-1 hsa-mir-7106 hsa-mir-7109
hsa-mir-7110 hsa-mir-7111 hsa-mir-7113 hsa-mir-760 hsa-mir-761 hsa-mir-762 hsa-mir-769 hsa-mir-7703 hsa-mir-7706 hsa-mir-7851 hsa-mir-7974 hsa-mir-7976 hsa-mir-8055 hsa-mir-8063 hsa-mir-8066 hsa-mir-8077 hsa-mir-8086 hsa-mir-877 hsa-mir-922 hsa-mir-924 hsa-mir-92a-1 hsa-mir-92b hsa-mir-93 hsa-mir-933 hsa-mir-937
hsa-mir-939 hsa-mir-940 hsa-mir-941-1 hsa-mir-941-2 hsa-mir-941-3 hsa-mir-941-4 hsa-mir-941-5 hsa-mir-942 hsa-mir-943 hsa-mir-95 hsa-mir-98

Transcription factor: LIN54 (lin-54 DREAM MuvB core complex component)
